Organism: Homo sapiens
Source: miEAA, miRPathDB GO Biological process mature

microRNAs (22):
- hsa-miR-130a-3p
- hsa-miR-130b-3p
- hsa-miR-132-3p
- hsa-miR-142-3p
- hsa-miR-145-5p
- hsa-miR-146a-5p
- hsa-miR-200b-3p
- hsa-miR-200c-3p
- hsa-miR-206
- hsa-miR-21-5p
- hsa-miR-23b-3p
- hsa-miR-29b-3p
- hsa-miR-301a-3p
- hsa-miR-301b-3p
- hsa-miR-324-5p
- hsa-miR-331-3p
- hsa-miR-376c-3p
- hsa-miR-429
- hsa-miR-4295
- hsa-miR-518c-3p
- hsa-miR-6073
- hsa-miR-96-5p

microRNA set: innate immune response-activating signal transduction
